heterotypic cell-cell adhesion
Mus musculus, Gene Ontology annotations

The attachment of a cell to a cell of a different type via adhesion molecules.

Identifier: GO:0034113
Parent terms: is a cell-cell adhesion
Child terms with annotated genes: AV node cell-bundle of His cell adhesion involved in cell communication (1); bundle of His cell-Purkinje myocyte adhesion involved in cell communication (6)
Aspect: biological process
Evidence codes: IBA biological aspect of ancestor; IEA electronic annotation; IMP mutant phenotype; ISO sequence orthology

Genes annotated directly (10):
- Cd2 (CD2 antigen): involved in, IBA; IEA; ISO
- Rnase10 (ribonuclease, RNase A family, 10 (non-active)): involved in, IMP PMID:22750516
- Ninj1 (ninjurin 1): involved in, IMP PMID:25766274
- Perp (PERP, TP53 apoptosis effector): acts upstream of or within, IMP PMID:21285247
- Cd200l1 (CD200 molecule like 1): involved in, IBA
- Parva (parvin, alpha): involved in, IMP PMID:19798050
- Cd48 (CD48 antigen): involved in, IBA
- Cd200 (CD200 molecule): involved in, IBA; ISO
- Madcam1 (mucosal vascular addressin cell adhesion molecule 1): involved in, IBA; ISO
- Ptprc (protein tyrosine phosphatase receptor type C): acts upstream of or within, IMP PMID:7743522

Genes annotated directly: involved in, ISO (8):
Cd200r1, Itga4, Itga7, Itgad, Itgb2, Itgb2l, Sell, Vcam1

Genes annotated directly: involved in, IEA (6):
Gldn, Sirpa, Izumo1, Cd47, Nrcam, Nfasc

Genes annotated directly: involved in, IEA; ISO (10):
Itgav, Itgb1, Itgax, Thy1, Icam4, Itga2b, Itgb7, Itga5, Itgb3, Jam3

Further genes annotated to more specific terms (7):
Dsp, Pkp2, Dsc2, Cxadr, Jup, Ctnna3, Dsg2
